intrahepatic cholestasis of pregnancy 1
Rattus norvegicus, Rat Genome Database disease ontology annotations

An intrahepatic cholestasis of pregnancy characterized by autosomal dominant inheritance that has material basis in mutation in the ATP8B1 gene on chromosome 18q21.

Identifier: DOID:0070228
Synonyms: ICP1; pregnancy related cholestasis 1
Parent terms: is a autosomal dominant disease; is a intrahepatic cholestasis of pregnancy
Evidence codes: ISO sequence orthology

Genes annotated directly (1):
- Atp8b1 (ATPase phospholipid transporting 8B1): ISO from OMIM; ISO from ClinVar PMID:15239083
